# hsa-miR-1468

Organism: Homo sapiens
Source: Harmonizome dataset TargetScan Predicted Nonconserved microRNA Targets
Set type: microRNA
Association: target gene-microRNA associations predicted using nonconserved miRNA seed sequences
Measurement: association by computational motif search

microRNA 1468. microRNAs (miRNAs) are short (20-24 nt) non-coding RNAs that are involved in post-transcriptional regulation of gene expression in multicellular organisms by affecting both the stability and translation of mRNAs. miRNAs are transcribed by RNA polymerase II as part of capped and polyadenylated primary transcripts (pri-miRNAs) that can be either protein-coding or non-coding. The primary transcript is cleaved by the Drosha ribonuclease III enzyme to produce an approximately 70-nt stem-loop precursor miRNA (pre-miRNA), which is further cleaved by the cytoplasmic Dicer ribonuclease to generate the mature miRNA and antisense miRNA star (miRNA*) products. The mature miRNA is incorporated into a RNA-induced silencing complex (RISC), which recognizes target mRNAs through imperfect base pairing with the miRNA and most commonly results in translational inhibition or destabilization of the target mRNA. The RefSeq represents the predicted microRNA stem-loop. [provided by RefSeq, Sep 2009] (NCBI Entrez Gene Database, 100302115)

Genes (85):
DERL2 GDPD1 ABHD17A GK5 SV2A LZTS3 COX8C ZDHHC20 CAMKMT PSMG1 PAPOLB ARL4C ADAMTS17 OLIG2 PRPF39 TTI1 PSORS1C2 ARHGAP35 MEX3B CCND2 ORC6 NSMCE4A ATP8A1 PIK3CD SUMO1
WTAP CAMK2G MXRA7 ATF7IP2 CHMP7 ERAP1 SLC22A10 SLC4A1 TRIM9 KCNK17 MYOT TTC39C PHF20 UVRAG SAMD12 SCG3 NCOA3 TMEM183A CACTIN CCDC83 CYYR1 KMT2C KDM6B PTGFR LEMD2
TSPAN9 CHST14 MPND TARDBP CLEC3A GSTM3 DEF8 RRM1 AMOTL1 KIAA0753 UFSP2 SERP1 MAP7 RMND5A PCBP1 KASH5 MALL TTLL11 NXPH1 SMDT1 STXBP5L UPF1 GABPB1 PMAIP1 PSEN1
NRG1 GARIN1B BOD1 TIAM1 CD63 NSMAF TTC29 AFF3 CYSRT1 RBM41

Link: http://www.targetscan.org/cgi-bin/targetscan/vert_70/targetscan.cgi?mirg=hsa-miR-1468
